microRNA set: mitochondrial RNA 5'-end processing
Species: Homo sapiens
Database: miEAA, miRPathDB GO Biological process mature

microRNAs (2):
hsa-miR-31-3p, hsa-miR-4781-3p
